Organism: Homo sapiens
Source: Harmonizome dataset TargetScan Predicted Nonconserved microRNA Targets
Set type: microRNA
Association: target gene-microRNA associations predicted using nonconserved miRNA seed sequences
Measurement: association by computational motif search

Genes (307):
SNX14, GPR171, IPO7, APOBEC3A, MMP1, UBD, RFPL4B, TEX15, C15orf62, ZNF235, FOXD4L5, PLAUR, KLF3, MED29, PPBP, SPHAR, KIAA1958, DPPA4, GORAB, CYTL1, ZNF582, MTHFD2L, KCNMB2, LIX1, SFXN5,
ACY1, PEX13, OSBPL2, CLEC3A, ECM2, BATF2, SCUBE3, ANAPC7, N4BP2L2, RYK, CFAP300, VASH2, ARL17A, KRABD4, ZNF577, ATP9A, AREL1, TNFSF14, MMAA, CEP44, CD40LG, CNNM1, MUC21, LONRF2, DYNC1I1,
ODF2L, SLC39A6, RELT, FSD1L, PTPRE, RBM4B, SYT1, C9orf72, UROD, L2HGDH, SEC23IP, SPATA2, NUP160, DENND6A, GGPS1, DHX8, ROGDI, EEF1AKMT3, FBXO8, DPYD, PPTC7, SLC37A3, ACTBL2, LANCL2, RPS6KC1,
NPHS1, LINC02898, LOC100506688, ING1, RUNX1, MOSPD1, OR51E2, CCDC121, GOLM2, ANTXR1, SFRP4, TGDS, NEIL3, SLC17A4, AQP5, MFSD6, IQCJ, SNAPC1, ZFP3, JAML, CSRNP2, HOXD10, IL16, MLKL, UBE2QL1,
DFFA, CHMP2B, PTGES2, PNRC2, SEPTIN14, CNGB1, KRT77, PRKDC, CLDN1, OSGIN2, DTNA, BEND6, TEX56P, RAB6C, XKR4, ATP1B4, ARHGEF10, LY6S-AS1, KBTBD8, ISX, PLXNC1, MAGEB10, TAF1, SEC22B, IGFBP7,
TIGD6, CD96, E2F8, ENDOD1, MCM9, TLR8, SNX3, ABHD15, PNPLA8, IL4R, CLDN11, SLC28A2, IFIT3, PHF20L1, SELENOT, ERBB4, FAM184B, FAM120AOS, FASLG, SYCP3, ABCA9, CUL5, RAB18, ANO5, TGFBR1,
IRF1, TMLHE, DNTTIP2, PTCD3, MARVELD3, SLC25A21, ZNF514, ZFP69, PRPS2, RUFY2, OXGR1, CASQ2, MTG2, GNPAT, SEM1, RAP2A, PLEK, NTRK2, TANC2, OR13A1, OAS1, TSPAN12, FMO3, TBC1D32, ZNF585A,
DOK6, YBEY, VSIG1, VSTM4, LILRB3, WDR5, TFPI, UNC5D, NOL10, INTS7, GRIN2A, S100A7A, DOCK4, EFEMP1, CCDC69, CCSER2, UCHL5, TMEM52B, LINC03122, MLF1, CNPY1, PRRG4, OCA2, TIPE2, COMT,
SNAP29, NOS2, LDHAL6A, CHRAC1, CERT1, AFAP1L2, CEACAM5, DYNLT3, SEMA4G, ABCA10, BID, NDUFS1, KLHL15, DUOX1, ESAM, ZNF185, HDDC3, AMER2, NUGGC, NEDD4L, NF1, ALG1, DCTN5, PRR34, CYSLTR2,
ATG2B, ATP1A2, WNT7B, WDR48, KCNJ10, SLCO5A1, PCNP, SPDYE1, SPDYE6, SPDYE5, ERAP1, LRRK2, SEPTIN6, CNGB3, RNFT2, UBIAD1, ADGRL4, ZSCAN25, VCF2, PDPN, RBMS2, CNTD1, PARS2, GSE1, L1TD1,
PKIA, MEDAG, NKAIN2, CD81, SLC2A2, PHLDA1, CEP63, NETO1, N4BP2L1, FHL1, CAPN5, TRIM36, CDC42SE2, TNIK, ZNF554, UTRN, SCN8A, MRO, ZNF721, ZNF345, ADI1, KDM1B, GOLGA7, ZNF583, SPSB3,
HSD17B13, TTF2, FXYD6, TIGD5, C18orf54, PRRG3, C12orf76, ARHGAP11A, GALNT13, GALC, ADH4, GLUD1, VEPH1, GABPB1, MEGF11, FANCD2, REEP3, CDC42EP3, ADGRL3, RPE, CYYR1, ARHGEF39, EPHA6, PHKA1, STAMBP,
RNASE13, ARMC8, ALDH1A3, NXNL2, ELK4, SMYD4, CRP

Set: hsa-miR-3152-3p
Link: http://www.targetscan.org/cgi-bin/targetscan/vert_70/targetscan.cgi?mirg=hsa-miR-3152-3p
